# cellular response to nitrosative stress

Organism: Dictyostelium discoideum
Source: Gene Ontology annotations
Aspect: biological process
Evidence codes: IBA biological aspect of ancestor; IEA electronic annotation; IGI genetic interaction

Any process that results in a change in state or activity of a cell (in terms of movement, secretion, enzyme production, gene expression, etc.) as a result of a nitrosative stress stimulus. Nitrosative stress is a state often resulting from exposure to high levels of nitric oxide (NO) or the highly reactive oxidant peroxynitrite, which is produced following interaction of NO with superoxide anions.

Genes annotated directly (2):
- fhbA (hypothetical protein): acts upstream of or within, IGI with fhbB PMID:10791894 | involved in, IBA; IEA
- fhbB (hypothetical protein): acts upstream of or within, IGI with fhbA PMID:10791894 | involved in, IBA; IEA

Identifier: GO:0071500
Parent terms: is a response to nitrosative stress; is a cellular response to chemical stress
